Gene list: regulation of developmental growth (GO:0048638)
Species: Caenorhabditis elegans
Database: WormEnrichr library GO Biological Process GeneRIF Predicted zscore
Set type: genes predicted for the term from their co-expression with genes already linked to it

Genes (200):
egl-46, unc-44, nsy-1, dgn-1, ncam-1, lin-59, unc-34, pqn-65, gei-8, hbl-1, hmr-1, let-19, src-1, syg-1, elks-1, unc-70, pxd-1, ttyh-1, mig-13, gei-4, gogo-1, R03H10.2, ptp-3, ddr-2, pis-1,
F20C5.6, T09B4.5, dpy-21, K09F5.6, C16H3.3, fbxc-51, pqn-80, tres-1, wnk-1, ttx-1, R04E5.8, ceh-6, dex-1, arrd-4, Y43F8C.3, ifa-3, tam-1, syg-2, daf-1, hrpr-1, C05A9.2, cdh-9, unc-5, C06B8.7, Y39G10AR.11,
ajm-1, atf-6, Y64G10A.7, mab-20, sup-26, aat-3, mig-15, dpy-22, frm-7, ceh-58, bed-2, unc-33, epg-7, daf-3, mec-8, chts-1, ced-11, ZK287.1, W06H8.6, ceh-20, chd-3, set-19, alg-1, eya-1, mig-10,
csk-1, F33E2.5, pbrm-1, hpk-1, cnt-2, syd-2, epc-1, C05E11.3, cbp-1, lin-17, mel-11, osg-1, miz-1, sec-16A.2, cht-1, toca-1, sma-1, egl-30, K01A2.3, hst-3.2, K10C3.4, efn-4, nhr-25, nab-1, ddr-1,
F47G4.4, bet-2, spat-3, dlg-1, mbk-2, din-1, sma-9, nlr-1, cdc-25.2, sup-37, coh-1, toe-4, afd-1, cam-1, unc-73, ebax-1, crb-1, dsh-1, scd-1, mig-38, fmil-1, vab-3, lit-1, zoo-1, lgl-1,
lin-66, skr-21, cfz-2, cst-1, grdn-1, bet-1, sam-10, let-526, pqn-41, Y75B8A.6, zag-1, zfp-1, rig-1, pqn-15, rho-1, magi-1, igcm-3, F57G12.1, dep-1, lrch-1, F26F12.3, ncx-3, vab-1, pha-4, rga-9,
kal-1, inx-3, T26C12.3, gpb-1, hlb-1, nurf-1, cls-3, madd-2, hmp-1, dpy-27, lron-11, ftt-2, F14B4.1, set-16, flcn-1, plx-2, syd-9, ten-1, F52G3.1, atg-2, tol-1, shn-1, ldb-1, pkn-1, egl-27,
C52B9.8, ptrn-1, clec-78, W03G11.4, cdh-4, epn-1, jmjd-3.1, B0228.6, spc-1, sdn-1, sor-1, swsn-1, F53B3.5, dip-2, chd-7, baz-2, vav-1, jac-1, F46H5.4, ztf-6, daf-19, unc-84, alg-2, myrf-2, sax-3
